Factor: SIX1 (SIX homeobox 1)
Species: Homo sapiens
Database: ChIP-Atlas target genes
Method: ChIP-seq peaks within 1 kb of the transcription start site, averaged over public experiments; at most 1,000 genes are listed

Genes ranked by mean peak score (1000):
MTRNR2L2, MTRNR2L8, ETV4, PDE4DIP, NPAS4, SMIM5, COQ5, PLXNB1, GLYATL1, RGPD2, RGPD1, XKR7, IFITM3, PTPN1, TRIM15, SIX2, IFITM2, DEF6, PPP4R3B, PTCD1, CPSF4, IQSEC3, PTK2B, METTL2A, SLC39A3,
DUSP6, RBMS1, BLOC1S5, GPR146, ELK4, FBLN1, FAAP24, CEP89, ART5, PHACTR4, C2CD4A, GZF1, KRTAP10-6, C11orf52, ZNF331, TMEM9, PHF12, FBXW7, ELF3, CDKAL1, DNAJB4, MAD2L1BP, GTPBP2, LMAN1, STUM,
S100A13, S100A1, GSE1, ETV6, ZMIZ1, ARHGAP24, NCOA7, SERPINB1, TP53, WRAP53, TMBIM6, PKD1L2, CKMT1B, GLRA1, MTRNR2L9, CKMT1A, AKR1B10, ZCCHC3, ARMC5, SEMA3C, ADI1, YTHDF2, FANCG, ADIPOR1, H4C4,
SIX4, CELSR3, TTI2, HTR5A, PIK3CA, AFAP1, ANK3, POLR2J3, RAB37, PRRT1B, C8A, CRTC1, L1CAM, ATL2, EPHA10, MSH5, AKIRIN2, HNF4G, PPP2R1A, IPO4, UBA52, SEMA3B, PFN2, HLA-E, ARMC1,
VEGFD, ANPEP, FNBP4, EIF2S1, ATP6V1D, SP3, ZNF738, ACVR1, PCSK9, WDR74, SEPTIN9, TMEM37, FAM151B, SULT2A1, CPLX2, ABHD2, TAF11, CCDC6, TUBD1, SRFBP1, RPS6KB1, TTC31, CCDC142, JADE1, PMEPA1,
RPS26, AZIN1, SREBF1, SLC39A1, RFXANK, CREB3L4, BORCS8, RPL27, POLR3E, NAV2, DENND2B, NAGA, TASP1, DNM2, MRPL45, FAM120B, RPL22L1, ZNF736, AGT, SULT1C2, MTRNR2L10, KHSRP, DHPS, SMARCA4, ZNF546,
RANBP2, SPATC1L, NRL, DCAF11, CHD8, ARRDC4, SNRNP25, POLR3K, ALG10B, NMT1, DCAKD, TCOF1, YKT6, FBXO7, LPIN1, IL15RA, BRMS1L, SLC49A4, HSPBAP1, SAMHD1, PPP6R1, METTL2B, ZNF549, BAIAP2, PPIL3,
NIF3L1, ATOSA, UHRF1, PABPN1, PSKH1, NME1-NME2, NME1, TRIM62, CXXC1, PRKAR1A, PRMT5, TOLLIP, CAST, UNK, SAXO1, RRAGA, RALGAPB, RGMB, C17orf58, CNOT8, PLK3, DUSP10, MED23, TSSC4, GLI3,
SSBP1, LARP1, LTV1, ZNF594, TCIM, LRRC17, EHD4, CNKSR3, KMT5A, TMEM160, REST, STK32C, LRRC27, GALK2, COPS2, FAM13A, RANBP3, EPHB3, SPRTN, EXOC8, IFIT3, MAP2K7, EXOSC9, RPL38, MPND,
INHBE, CCDC97, MSL2, NDUFS2, TNFRSF19, TIMM9, KIAA0586, CWF19L2, MTHFR, CLCN6, FNTB, MPC2, DCAF6, HNMT, TMEM181, JMJD1C, NEDD9, TMEM101, LRP2BP, ANKRD37, SUGP2, ARMC6, PAFAH2, SGPL1, LMNB1,
FCRLA, ZNF286A, NEK2, TBC1D31, WDR12, CARF, BARHL1, SCRT1, DPP9, RPL37, FBXO44, FBXO2, AIG1, LCMT1, FRRS1, DDX41, C12orf57, C4orf51, CHGB, MTSS2, PRKAG2, BCAS3, BTRC, THAP11, RPS7,
TOM1L2, DRC3, TEDC1, ATP5MC2, AMOTL2, SYN3, UMAD1, PDRG1, RAB6A, ZNF496, UTP3, MYOG, SIRT4, PEX3, ADAT2, TRIM35, SCAF11, NPPB, MAN2C1, SLC11A2, TSLIG3A, REL, RBBP5, RAB27B, STRN3,
AP4S1, POLDIP3, SST, UGT2B10, SNRPB, PHKG2, SF3B6, FAM228B, SMARCA1, MAPK8IP2, YTHDC1, UQCC1, POLG, CHMP4B, CDIPT, NDUFS7, NAPA, RPL12, MADD, LRSAM1, SPTLC1, ATF7IP, NEURL2, CTSA, CCAR2,
NUAK1, SNRPB2, RABGEF1, ANO3, ACIN1, YIPF2, TIMM29, ALG10, CCNG2, SNAP25, LHFPL5, ZNF384, SF3A3, MTIF2, GCDH, WFIKKN1, YJU2, CHRNA9, MEGF8, RNF125, GCNT2, XPC, LSM3, COMMD10, USF3,
PTPRN, HOMEZ, WBP1L, TMED4, SMARCD2, NOLC1, KIAA0319L, HMGB1, GPR39, SCNM1, OGA, NDUFAF3, LYSMD1, DALRD3, FDXR, COX7A2L, CIPC, PPM1B, HPCA, SULT1A4, SULT1A3, SMG5, PSMD3, ADAMTS4, SLC43A1,
HPR, TRIM28, TMEM209, MED18, LMO7, VAX2, ZNF473, VRK3, MRPL24, TMEM141, RRP9, PARP3, FARSB, FEM1A, AFG2B, GATM, DHX8, CCDC8, POLR2J, NBEAL1, PRKCSH, ODAD3, ANKRD1, SNIP1, NDUFB3,
LMBR1L, HYCC2, MRPL44, DELE1, SLC45A4, RAB5B, TIMM10, HELZ, METTL25B, ISG20L2, CCDC107, ZNF106, RHBDD1, IRS1, PARP2, PAK1IP1, MRPS23, CYTH2, C6orf52, APOA2, NT5C2, SAFB2, SAFB, HEXIM2, PRCC,
MRPS15, MRPL55, EIF2D, DAGLB, RPL29, PSMD1, GRAMD1C, IL13RA1, INTS10, H4C12, GDAP1L1, FRAS1, RBKS, BABAM2, TOR1AIP1, RBM17, CLP1, KCTD5, DNAJC22, FASTKD4, CFAP36, IDI1, CDK5RAP1, RPS20, IRF9,
DDX46, ADRM1, STAT3, UBFD1, SCOC, EARS2, CHMP7, ZNF442, G6PC3, GRM1, ENO3, FAXDC2, YJU2B, KIFC3, GTF3C3, TOR1A, XRCC5, JOSD2, ANKRD26, POGLUT3, AGMAT, ZSWIM1, LIN54, KMT5C, EIF2B5,
NUTM1, NOP10, ZC3H3, PCNA, CDKN1C, SRSF4, FAM186A, NUF2, CTDSPL2, TSPAN10, SNRPC, SLX1B, SLX1A, NPLOC4, BOLA2B, BOLA2, TNNC2, SRP54, SEMA6D, PMS2, INTS4, AIMP2, KIF2C, IL1RN, TMEM205,
TIMMDC1, GTF2H4, CCDC59, CCDC159, ABCF3, TANK, PNO1, STRIP1, SNRPE, FBXO11, ATP2A1, ZNF263, RPS19, RND3, PFKM, DDX49, COPE, TMEM208, NBPF1, FBXL9P, DNAJC2, GCNT3, ARHGEF3, SYBU, CFAP144,
SEC16B, MRPL39, CSTF1, AURKA, PRRG2, NOSIP, DNAJB12, SCGN, PLEKHM3, ING4, DEPTOR, TRMT2A, RANBP1, H4C3, THUMPD1, LRRC37A3, IGFL4, ASNSD1, ASDURF, RRM1, PKIG, DSTYK, PFDN4, ATR, SERPINF1,
PURB, PPARD, TMEM242, SPACA9, AK8, AHCTF1, NHSL1, ALDH3A1, WDR46, SNX17, PFDN6, MOCS3, LY6G5C, FBXO46, EIF2B4, DPM1, BNIP1, TTBK2, MYPOP, IDH3B, RARS1, TBC1D23, PC, SKAP2, DRG2,
LEF1, ANK1, AGPAT4, TLR3, HOMER3, TOX4, RPL17-C18orf32, RPL17, RAB2B, MVK, GNAL, TMEM259, NUP153, LSG1, DNAJC11, CAND1, TUFM, SLC2A4, SLC25A21, SH2B1, NEURL3, SF3B5, NOL11, SLC39A10, RCL1,
GCNT1, PMVK, ZBED11, CCDC174, COX16, NDUFAF1, NAA35, ABCF1, SLC22A10, ANTXR1, ZNF76, LSM1, INO80C, H4C11, BAG4, PDE11A, KCNH4, DDX18, RFX1, AP2S1, UGP2, FBXL19, DDX23, DMWD, WASHC5,
PSMD8, NSMCE2, COPS4, SLC36A4, RPS29, RPL10A, OGFOD2, CACUL1, H2BC8, H2AC8, UBB, TTYH2, SEC14L1, TM9SF4, PANK2, ALDOA, POLR2E, PDE12, JAML, H4C8, MED16, FITM2, BRCA1, BDP1, FGA,
ARL8B, PDCD6, H2AX, FBRS, DENR, AQR, SPATA2, KNL1, ZW10, HDGFL2, LRRN4, RMND1, PBK, MARS1, DCPH1, ARHGAP9, PES1, ZNF133, TMPRSS9, NOC4L, DDX51, SFR1, SLC33A1, RPL23, PPARGC1A,
KIF3B, FRG1, CWC25, OPA1, MMP24, CSRNP2, C19orf53, VPS52, TMEM14B, RPS18, RBSN, CDK12, CARM1, RBM25, KRTAP3-1, ACSM3, STK4, PSMB4, PPIP5K2, GIN1, EEF1G, DHTKD1, CHPT1, ACAP2, VTA1,
SLC26A1, PCNX3, NMBR, NOL8, MEOX1, CRH, CENPP, BAIAP2L2, VWC2L, ULK4, NOP58, NOP16, HIGD2A, CENPA, SULF1, MC4R, ARMH3, BAZ2A, ZBTB3, TATDN3, SAXO2, SAP30BP, RECQL5, NSL1, EFL1,
SLC7A6, NOL7, HIBCH, EEPD1, CDCP2, ACBD4, MYL5, ATP5ME, RAB35, CCDC30, U2AF2, NGDN, SLC12A5, POLR3B, NSUN3, KATNB1, DHFR2, TMCO6, PANK1, SS18L2, SNAP29, RARA, PI4KA, NSFL1C, DNAJA3,
SURF6, MRPL10, LRRC46, HLA-A, GOSR2, CFH, PLEKHG6, LTA4H, UTP6, SPATA9, RHOBTB3, MRPL17, PNKD, INPP4B, GSPT1, ENTPD6, TSNAX, PXDNL, PSMC4, NOP14, MCCD1, GRK4, RRP12, MRPL38, E2F4,
ALDH3A2, RPS3A, SLC4A2, TXNDC16, MTOR, LINS1, HMGN4, GPR137C, CDC23, ASB7, ZNF140, HNRNPH1, GRN, PAK4, GBA1, AURKAIP1, ALPK1, TSPAN31, SF3A2, PLEKHJ1, MLF2, GPN3, FAM216A, AIFM1, APOB,
TACO1, NFYC, MTF2, COG3, TK1, FBXO34, CCNA2, HINT3, GORASP2, C6, TPRA1, TIA1, PPP1R11, POGLUT2, PNPT1, OR51T1, INTS12, HUS1, GSTCD, CHRNG, BIVM, TMEM230, RPS15A, REXO4, HP,
FIGN, EIF2S2, CREB5, DCAF15, HIPK3, SMG8, PREB, CORO2A, WDR7, RAB8A, MIA2, H4C15, H4C14, ZNF764, NDUFA6, NAGLU, EHMT1, SPRY1, POLR2M, ATP5F1B, VGF, HTR3A, GGCX, FHIP1A, CACTIN,
BOD1L1, SCRN2, RPL19, EPRS1, SLC60A2, UBAP1L, SLC39A13, SDE2, HTRA2, CSNK1G1, TRAPPC2L, TFDP2, SNRPD1, GALNS, CHRNB2, CCL20, TMED2, GIPC1, G3BP1, FGF23, TDP2, ING3, DCLRE1C, ACOT13, ZNF180,
ZNF497, SLC7A6OS, SFXN2, SEC22B, RHPN1, RALY, PRMT7, LUC7L2, IPO13, FMC1-LUC7L2, FMC1, ARL3, PRPF18, ILF2, CA5A, SKIC2, NELFE, EEF2K, CRNKL1, CFAP61, CDK13, SLC1A5, RNF34, LOC100289561, ZNF225,
SKIC3, TOP1, TNNT2, RPA3, HES3, ARSK, ZNF444, ZNF354A, ZMAT5, UQCR10, TDRKH, REXO1, OSBPL6, NCOA3, MTA3, LAMTOR1, KCNG3, HBG2, COX6B1, RETSAT, HIF1AN, CYCS, RPL22, IFI6, ELL,
RPS6KB2, IST1, ZNF184, TAOK3, PLEKHG2, NUP85, KRR1, FBXW2, E2F3, UTP23, TBC1D17, NRP2, NRGN, MRPS14, AKT1S1, RAD52, PSMA1, ABCB6, UBE3B, GRAMD1B, FABP1, TPX2, STMN3, MRLN, EXOSC5,
BCKDHA, USP30, DSN1, CYB5R4, RAD9A, NDUFAF5, MYO9B, IFITM1, HAUS8, ESF1, ARHGEF10L, ZNF576, WWOX, VMP1, SLC29A2, PTRH2, PEX12, MTCH2, IRGQ, CUL7, MICOS13, HSD11B1L, FGFR2, RBM28, MTHFD1,
GSTO1, ACTN4, TMEM170A, SRRT, LIN37, CPNE4, XAB2, SLC35A5, RPL34, PAAF1, GPR180, EIF2B3, COA4, ATG3, RTEL1, IFT27, HNRNPA3, TRIM44, RNF40, POLRMT, MRPL12, MED27, CFAP119, POLD3, PKP4
